# Urea Cycle

Organism: Rattus norvegicus
Source: PathWhiz, Enrichment Map gene sets
Note: members projected from human orthologs

Genes (12):
- Slc1a4 (solute carrier family 1 member 4)
- Gls2 (glutaminase 2)
- Ass1 (argininosuccinate synthase 1)
- Asl (argininosuccinate lyase)
- Cps1 (carbamoyl-phosphate synthase 1)
- Otc (ornithine transcarbamylase)
- Glud1 (glutamate dehydrogenase 1)
- Gpt (glutamic--pyruvic transaminase)
- Slc1a5 (solute carrier family 1 member 5)
- Got2 (glutamic-oxaloacetic transaminase 2)
- Slc25a15 (solute carrier family 25 member 15)
- Arg1 (arginase 1)

Identifier: PW000162
